Organism: Mus musculus
Source: MSigDB 2026.2.Mm, GO cellular component

Members (175):
Bbs9, Pkm, Cfap298, Hip1, Ift122, Atp2b4, Pfkm, Atp5f1d, Catsper1, Wdr5, Cep164, Tekt2, Ndufs3, Tmem249, Odf2, Spag8, Dnah10, Ndufb11, Catsperg2, Psmd10, Rbm5, Vps37a, Tubb2b, Catsperg1, Slco6c1,
Lnpk, Cox6b1, Cdk5rap2, Slc9b1, Acadm, Kif2a, Ift81, Acly, Ldhc, Cps1, Cabyr, Cep162, Rap1gap2, Vars1, Afg3l2, Cdk20, Tekt3, Ccdc42, Dctn3, Haus7, Sugt1, Mdm2, Ddb1, Cetn2, Eml4,
Tekt4, Catsper4, Nubp1, Slc9b2, Cabs1, Odad1, Capn2, Ak7, Glg1, Wbp11, Septin2, Wdr11, Ift172, Catspere2, Ssbp1, Spmip6, Catsper3, Mpc1, Pmfbp1, Rab11fip5, Mff, Wdr19, Tubb5, Tubb4a, Tubb1,
Gnai3, Gapdhs, Cetn1, Enkur, Unc119b, Ccr6, Kif23, Tubb3, Akap3, Dync2li1, Spa17, Scamp2, Flad1, Stat2, Map2k2, Tubb2a, Pgam1, Catsper2, Adam32, Kif11, Oaz3, Egfr, Catspere1, Spag6, Gnai1,
Map1s, Ttll6, Bad, C2cd6, Ccdc34, Ctnna1, Catsperd, Nsf, Huwe1, Ift27, Scnn1a, Ropn1l, Gas8, Braf, Psmc4, Ssx2ip, Ropn1, Akap4, Spag6l, Fsip2, Ift43, Dnah8, Ndrg1, Spag1, Catsperz,
Ppp2r5e, Csnk1d, Tchp, Slc2a2, Mak, Akt1, Rab11fip4, Slc2a5, Rp2, Psma6, Hprt1, Lrrc45, Dnali1, Tbc1d30, Cfap45, Hmgb2, Atp6v0a2, Eno4, Cfap119, Tsga10, Efcab9, Cox6a1, Pacrg, Dnajb13, Dnaaf4,
Atp5mg, Fscb, Cyld, Arl13b, Psmb5, Mars1, Diablo, Pten, Ttc29, Slc22a14, Nme8, Clns1a, Catsperb, Hk1, Efcab2, Plpp3, Abcb6, Cfap126, Ift88, Tmem262, Hadhb, Cfap20, Cyb5r3, Cfap58, Dnah17

Gene list: GOCC_SPERM_PRINCIPAL_PIECE
sperm principal piece
Exact source: GO:0097228
